GO term: mitochondrial polycistronic RNA processing
Species: Rattus norvegicus
Database: Gene Ontology annotations
Description: The conversion of polycistronic RNA transcribed from a mitochondrial genome into mono- or bi-cistronic RNAs.
Identifier: GO:0140040
Parent terms: is a mitochondrial RNA processing
Aspect: biological process
Evidence codes: ISO sequence orthology

Genes annotated directly (1):
- Fastkd5 (FAST kinase domains 5): involved in, ISO
